PARP16 (Homo sapiens): relations recorded in curated interaction databases

PARP16 interacts with B3GALNT2 (IntAct/BioGRID) [PMID 26186194, 28514442, 33961781]; CCDC47 (BioGRID) [PMID 35271311]; CFTR (IntAct) [PMID 36012204]; CHRNA4 (BioGRID) [PMID 33961781]; COG1 (IntAct/BioGRID) [PMID 26186194, 28514442, 33961781]; COG5 (IntAct/BioGRID) [PMID 26186194, 28514442, 33961781]; COG6 (IntAct/BioGRID) [PMID 26186194, 28514442, 33961781]; CRELD1 (BioGRID) [PMID 26186194]; DDX20 (BioGRID) [PMID 26186194]; DOT1L (IntAct/BioGRID) [PMID 26496610]; ECSIT (BioGRID) [PMID 26186194]; EMD (IntAct/BioGRID) [PMID 24981860, 34079125]; GMCL1 (IntAct/BioGRID) [PMID 25416956]; GPC3 (BioGRID) [PMID 33961781]; H2AP (BioGRID) [PMID 33961781]; HACD3 (IntAct/BioGRID) [PMID 24981860]; KLC4 (IntAct/BioGRID) [PMID 26496610]; LRBA (BioGRID) [PMID 26186194]; LRP5 (IntAct/BioGRID) [PMID 26186194, 28514442, 33961781]; LRP6 (IntAct/BioGRID) [PMID 26186194, 28514442, 33961781]; MDN1 (IntAct/BioGRID) [PMID 26186194, 28514442, 33961781]; MLKL (IntAct/BioGRID) [PMID 26496610]; MRPL1 (IntAct/BioGRID) [PMID 26496610]; NDUFA4 (IntAct/BioGRID) [PMID 24981860]; NEDD1 (IntAct/BioGRID) [PMID 26186194, 28514442, 33961781].
PARP16 interacts with NEDD4 (BioGRID) [PMID 19953087]; NIPAL1 (BioGRID) [PMID 33961781]; NKAIN1 (BioGRID) [PMID 33961781]; NPC1 (BioGRID) [PMID 33144569]; OTULINL (BioGRID) [PMID 31056421]; PCIF1 (IntAct/BioGRID) [PMID 26496610]; PGRMC1 (IntAct/BioGRID) [PMID 24981860]; RAB7A (BioGRID) [PMID 34432599]; RAI14 (IntAct/BioGRID) [PMID 26186194, 28514442, 33961781]; RECQL4 (BioGRID) [PMID 29229926]; RPN2 (BioGRID) [PMID 34079125]; SCN4A (BioGRID) [PMID 33961781]; SEC61B (BioGRID) [PMID 34079125]; SEC62 (BioGRID) [PMID 34079125]; SLC7A5 (IntAct/BioGRID) [PMID 24981860]; SLFN11 (BioGRID) [PMID 33536335]; ST7 (BioGRID) [PMID 29395067]; TMED10 (BioGRID) [PMID 35271311]; TRIM25 (BioGRID) [PMID 29117863]; UBE4A (IntAct/BioGRID) [PMID 26186194, 28514442, 33961781]; VAC14 (BioGRID) [PMID 26186194]; VWA8 (IntAct/BioGRID) [PMID 26186194, 28514442, 33961781]; ZNF644 (IntAct/BioGRID) [PMID 26496610].